Organism: Homo sapiens
Source: Harmonizome dataset GeneRIF Biological Term Annotations
Set type: biological term
Association: gene-biological term associations from literature-supported statements describing functions of genes
Measurement: association by literature curation

Genes (14):
- IL17RB (interleukin 17 receptor B)
- CD164 (CD164 molecule)
- LILRA2 (leukocyte immunoglobulin like receptor A2)
- IL33 (interleukin 33)
- SYK (spleen associated tyrosine kinase)
- BCR (BCR activator of RhoGEF and GTPase)
- ENPP3 (ectonucleotide pyrophosphatase/phosphodiesterase 3)
- IL5RA (interleukin 5 receptor subunit alpha)
- CD200R1 (CD200 receptor 1)
- FCER1A (Fc epsilon receptor Ia)
- MAPK1 (mitogen-activated protein kinase 1)
- HDC (histidine decarboxylase)
- IGHE (immunoglobulin heavy constant epsilon)
- TLR2 (toll like receptor 2)

Gene set: basophil
Mammalian granulocyte with large heterochromatic basophilic granules that contain histamine bound to a protein and heparin-like mucopolysaccharide matrix. They are not phagocytic. Very similar to mast cells though it is not clear whether they have common lineage. (BRENDA Tissue and Enzyme Source Ontology, BTO_0000129)
